Transcription factor: ZFAT (zinc finger and AT-hook domain containing)
Species: Homo sapiens
Database: ChEA3 tissue library, lung
Content: genes co-expressed with the factor in samples of this tissue

Co-expressed genes (300):
POLR1HASP, PUS7L, HLA-L, RP5-1063M23.3, RP11-308D16.2, SHPRH, ERVW-1, ATP9B, CECR7, IGFL4, SRD5A1, FSIP2, DDHD1, LINC00680, RP11-381O7.3, FRK, DNM1P51, NEDD4, MED9, C2CD3, KIAA1328, ACOT11, NUTM2D, TBC1D32, RP11-9J18.1,
MIPOL1, CCDC144A, TTC34, GADL1, B4GALNT2, DLGAP2, DPY19L2P2, FAM241A, WDPCP, DYNAP, SULT1B1, AL023806.1, KCNB1, UNC80, NOPCHAP1, ZNF780A, KPNA5, CALB1, FAM228B, ZNF519, RP11-726G1.1, L2HGDH, CYB5R4, PGM5P2, RP11-504P24.3,
ZNF670-ZNF695, ACSM2A, RP11-153M7.3, TMEM212, EFCAB3, SCART1, RDH16, ALG11, NBPF1, TTC6, CCDC125, FAM120C, MYLK3, UGGT2, TMEM182, VPS13B, POTEC, ANKRD20A3P, MTRFR, RASEF, ZSCAN30, ZNF471, SLC38A9, HERC2P4, CHMP1B2P,
ZC3H11D, ASB3, EYS, RP11-536C10.3, TBC1D3B, PCDHA4, LCLAT1, ADAM32, ADAMTSL3, MYORG, BLOC1S6, TMEM45A, TBC1D8B, RP11-47I22.4, LRRC7, HTN1, RGSL1, GTF2IP13, RPAP2, FTO, ODF2L, CCDC169, PPIP5K2, ANKRD36BP2, TEX9,
REV3L, INTU, RP11-10O17.1, ANKRD20A19P, HELB, ORC4, OPHN1, SLC22A25, STK3, CFAP54, ZNF480, CAPS2, CYSLTR1, DNAJC10, PARP15, NXNL2, REDIC1, ZNF773, PACRGL, RP1-76C18.1, C4BPB, TBC1D29P, LDHAL6CP, NBPF9, CFAP69,
CYP46A1, AKR1B15, FAM47E, CHP2, XRCC2, MAB21L3, UGT8, PATE4, GLIPR1L2, AP002962.1, USP33, ACSF3, GTF2IP12, ZNF562, UTS2B, APOL4, GSG1, FBXO15, ERVFRD-1, RP11-646I6.3, STK33, SKINT1L, CCDC148, MORC4, ZNF280D,
RP11-192H23.4, CES3, ANKRD20A8P, CDH8, RP11-526A4.1, EPPIN, CT476828.20, CCDC122, ABCC9, SZT2, CRYBB2P1, OR4A14P, ATP10B, CLN5, FERRY3, PGBD2, FGF13, AC008072.1, UGT3A1, EPB41L4A, LRRTM4, BBS5, C15orf40, WTIP, CYP3A5,
MAPKAPK5, CYB5R5, SBF2, SHISA9, HERC2P8, HERC2P5, FGGY, REXO1L1P, HTN3, SLC60A2, LRTM3, CCDC144BP, AC068279.3, RP11-453N18.1, RP11-402K9.1, ASTN2, SHC4, SMG1P7, CT476828.21, CT476828.5, HTRA4, ZNF124, ANKRD20A5P, DNTTIP2, FAM231D,
CC2D2B, METTL21A, SULT1C5P, LINC02898, HEMK2, MTO1, EFCAB6, TPH2, RP11-749H20.3, XKR9, NAV3, INO80C, SPP2, TBCK, DUX4L26, SPTLC3, FER, DUX4L19, AC009299.4, C4orf36, AC073333.1, TECRL, FOXD4L5, TIGD1, ZNF493,
BCAS3, PDZD9, FAM90A12, SPINK9, KATNAL2, CPN2, SSPOP, RPL3L, TTC7B, ANKLE1, RGMA, RP11-74M13.4, RP11-307A17.2, SPATA6L, NFX1, GNRHR2, CCDC30, MTCO1P1, CTD-2554C21.2, RP11-1023L17.2, SLC35E3, SFT2D2, ZNF788P, CDC27, TEX35,
ZNF445, AC156455.2, USP17L11, TPTEP1, ZNF37BP, CCDC90B, MCF2L2, TCTN1, BX004987.1, MGAT4C, TCP10L3, SYT16, USP6, GRM5, RP11-484L7.2, CMSS1, C12orf60, DISC1, RBM28, ZNF891, ADH4, KRTAP5-11, AL136097.1, AGO3, C4orf50,
ANKRD30BP2, ROCK1P1, TCAF2, CYP2E1, RPS6KA5, COL28A1, GYG2P1, GTF2IP20, SLC14A2, MYOM3, ATP5F1AP10, SLCO1A2, HHLA1, AC004813.1, ZNF717, RP11-17M15.2, ZNF667, DELEC1, GOLGA8F, KLHL33, PKD1L2, CDC27P1, POU6F2, ZNF529, SETMAR
